Disease: psoriatic arthritis
Species: Xenopus tropicalis
Database: Alliance of Genome Resources disease annotations
Description: An arthritis that is characterized by joint inflammation that usually occurs in combination with psoriasis.
Identifier: DOID:9008
Synonyms: arthritic psoriasis; arthritis psoriatica; arthropathic psoriasis; Psoriasis Arthropathica; psoriatic arthropathy
Parent terms: is a autoimmune disease of skin and connective tissue; is a spondyloarthropathy; is a primary immunodeficiency disease; is a arthritis; is a psoriasis
Evidence codes: IEA electronic annotation

Associated genes (15):
- pecam1 (platelet and endothelial cell adhesion molecule 1): implicated via orthology, IEA based on PECAM1 (Hsa)
- stat3.2 (signal transducer and activator of transcription 3, gene 2): implicated via orthology, IEA based on STAT3 (Hsa)
- stat4 (signal transducer and activator of transcription 4): implicated via orthology, IEA based on STAT4 (Hsa)
- cyp1a1 (cytochrome P450 family 1 subfamily A member 1): implicated via orthology, IEA based on CYP1A1 (Hsa)
- mmp1 (matrix metallopeptidase 1): marker via orthology, IEA based on MMP1 (Hsa)
- ccl4 (C-C motif chemokine ligand 4): marker via orthology, IEA based on CCL4 (Hsa)
- LOC100491214 (matrix metalloproteinase-18): marker via orthology, IEA based on MMP3 (Hsa)
- ptpn22 (protein tyrosine phosphatase non-receptor type 22): implicated via orthology, IEA based on PTPN22 (Hsa)
- irak1 (interleukin 1 receptor associated kinase 1): implicated via orthology, IEA based on IRAK1 (Hsa)
- LOC105946710 (C-C motif chemokine 4 homolog): marker via orthology, IEA based on CCL4 (Hsa)
- ccr2 (chemokine (C-C motif) receptor 2): implicated via orthology, IEA based on CCR2 (Hsa)
- LOC100489735 (matrix metalloproteinase-18): marker via orthology, IEA based on MMP3 (Hsa)
- tnf (tumor necrosis factor): implicated via orthology, IEA based on TNF (Hsa)
- stat3 (signal transducer and activator of transcription 3 gene 1): implicated via orthology, IEA based on STAT3 (Hsa)
- lta (lymphotoxin alpha): implicated via orthology, IEA based on LTA (Hsa) | marker via orthology, IEA based on LTA (Hsa)
